Organism: Mus musculus
Source: singleCellBase
Tissue: NA

Markers, PMID 33301708 (8):
Adgre1, C1qc, Ccl12, Ccl2, Cxcl10, Cxcl9, Itgam, Selenop

Cell type: Tam, m1-like, NA
Papers: Obesity Shapes Metabolism in the Tumor Microenvironment to Suppress Anti-Tumor Immunity
